# alpha-Ergocryptine

Organism: Homo sapiens
Source: Enrichr library IDG Drug Targets 2022
Set type: protein targets of a drug or compound
Resource: https://drugcentral.org/

Genes (19):
- OPRM1 (opioid receptor mu 1)
- ADRA1B (adrenoceptor alpha 1B)
- ADRA2B (adrenoceptor alpha 2B)
- CYP3A4 (cytochrome P450 family 3 subfamily A member 4)
- CYP2C9 (cytochrome P450 family 2 subfamily C member 9)
- HTR2B (5-hydroxytryptamine receptor 2B)
- ADRA1D (adrenoceptor alpha 1D)
- HTR1A (5-hydroxytryptamine receptor 1A)
- DRD2 (dopamine receptor D2)
- HTR6 (5-hydroxytryptamine receptor 6)
- HTR2A (5-hydroxytryptamine receptor 2A)
- ADRA2C (adrenoceptor alpha 2C)
- ADRB3 (adrenoceptor beta 3)
- HTR1B (5-hydroxytryptamine receptor 1B)
- HTR2C (5-hydroxytryptamine receptor 2C)
- ADRA1A (adrenoceptor alpha 1A)
- DRD3 (dopamine receptor D3)
- DRD1 (dopamine receptor D1)
- ADRA2A (adrenoceptor alpha 2A)
